Organism: Homo sapiens
Source: Harmonizome dataset DisGeNET Gene-Phenotype Associations
Set type: phenotype
Association: gene-phenotype associations curated from genetic association studies
Measurement: genetic association by data aggregation from genome-wide association and other genetic association studies

Genes (122):
- ABCC9 (ATP binding cassette subfamily C member 9)
- ACTL6B (actin like 6B)
- ALDH6A1 (aldehyde dehydrogenase 6 family member A1)
- ALG3 (ALG3 alpha-1,3- mannosyltransferase)
- AP4B1 (adaptor related protein complex 4 subunit beta 1)
- AP4E1 (adaptor related protein complex 4 subunit epsilon 1)
- AP4M1 (adaptor related protein complex 4 subunit mu 1)
- AP4S1 (adaptor related protein complex 4 subunit sigma 1)
- ARVCF (ARVCF delta catenin family member)
- ASXL3 (ASXL transcriptional regulator 3)
- ATN1 (atrophin 1)
- ATP6V1A (ATPase H+ transporting V1 subunit A)
- ATP6V1B2 (ATPase H+ transporting V1 subunit B2)
- BPTF (bromodomain PHD finger transcription factor)
- BRAF (B-Raf proto-oncogene, serine/threonine kinase)
- CAMTA1 (calmodulin binding transcription activator 1)
- CCDC47 (coiled-coil domain containing 47)
- CCDC8 (coiled-coil domain containing 8 subunit of 3M complex)
- CCNQ (cyclin Q)
- CDC42 (cell division cycle 42)
- CIT (citron rho-interacting serine/threonine kinase)
- CLIC2 (CLIC family member 2)
- COL11A2 (collagen type XI alpha 2 chain)
- COL2A1 (collagen type II alpha 1 chain)
- COMT (catechol-O-methyltransferase)
- CPT2 (carnitine palmitoyltransferase 2)
- CUL4B (cullin 4B)
- CUL7 (cullin 7)
- DDX3X (DEAD-box helicase 3 X-linked)
- DGCR2 (DiGeorge syndrome critical region gene 2)
- DGCR6 (DiGeorge syndrome critical region gene 6)
- DGCR8 (DGCR8 microprocessor complex subunit)
- DLX4 (distal-less homeobox 4)
- DOCK6 (dedicator of cytokinesis 6)
- DYNC1H1 (dynein cytoplasmic 1 heavy chain 1)
- DYNC1I2 (dynein cytoplasmic 1 intermediate chain 2)
- DYRK1A (dual specificity tyrosine phosphorylation regulated kinase 1A)
- ECE1 (endothelin converting enzyme 1)
- ECEL1 (endothelin converting enzyme like 1)
- EFEMP2 (EGF-like fibulin extracellular matrix protein 2)
- ESS2 (ess-2 spliceosome associated protein)
- EXT1 (exostosin glycosyltransferase 1)
- EXT2 (exostosin glycosyltransferase 2)
- FBN1 (fibrillin 1)
- FMR1 (fragile X messenger ribonucleoprotein 1)
- FOXG1 (forkhead box G1)
- FREM1 (FRAS1 related extracellular matrix 1)
- GJA5 (gap junction protein alpha 5)
- GJA8 (gap junction protein alpha 8)
- GP1BB (glycoprotein Ib platelet subunit beta)
- HECW2 (HECT, C2 and WW domain containing E3 ubiquitin protein ligase 2)
- HIRA (histone cell cycle regulator)
- HUWE1 (HECT, UBA and WWE domain containing E3 ubiquitin protein ligase 1)
- JMJD1C (jumonji domain containing 1C)
- KANSL1 (KAT8 regulatory NSL complex subunit 1)
- KAT6A (lysine acetyltransferase 6A)
- KAT6B (lysine acetyltransferase 6B)
- KCNH1 (potassium voltage-gated channel subfamily H member 1)
- KCNJ2 (potassium inwardly rectifying channel subfamily J member 2)
- KDM5B (lysine demethylase 5B)
- KIF15 (kinesin family member 15)
- KIFBP (kinesin family binding protein)
- KLC4 (kinesin light chain 4)
- KMT2B (lysine methyltransferase 2B)
- LTBP3 (latent transforming growth factor beta binding protein 3)
- MBD5 (methyl-CpG binding domain protein 5)
- MECP2 (methyl-CpG binding protein 2)
- MED12 (mediator complex subunit 12)
- MED13L (mediator complex subunit 13L)
- MMP2 (matrix metallopeptidase 2)
- MPDZ (multiple PDZ domain crumbs cell polarity complex component)
- MRAS (muscle RAS oncogene homolog)
- MYO18B (myosin XVIIIB)
- NHEJ1 (non-homologous end joining factor 1)
- OBSL1 (obscurin like cytoskeletal adaptor 1)
- PACS1 (phosphofurin acidic cluster sorting protein 1)
- PGAP2 (post-GPI attachment to proteins 2)
- PGAP3 (post-GPI attachment to proteins phospholipase 3)
- PIGL (phosphatidylinositol glycan anchor biosynthesis class L)
- PIGO (phosphatidylinositol glycan anchor biosynthesis class O)
- PIGV (phosphatidylinositol glycan anchor biosynthesis class V)
- PIGW (phosphatidylinositol glycan anchor biosynthesis class W)
- PIGY (phosphatidylinositol glycan anchor biosynthesis class Y)
- PQBP1 (polyglutamine binding protein 1)
- PYCR1 (pyrroline-5-carboxylate reductase 1)
- PYCR2 (pyrroline-5-carboxylate reductase 2)
- RBMX (RNA binding motif protein X-linked)
- RREB1 (ras responsive element binding protein 1)
- RUSC2 (RUN and SH3 domain containing 2)
- SATB2 (SATB homeobox 2)
- SC5D (sterol-C5-desaturase)
- SEC24C (SEC24 homolog C, COPII component)
- SHANK3 (SH3 and multiple ankyrin repeat domains 3)
- SIM1 (SIM bHLH transcription factor 1)
- SLC25A46 (solute carrier family 25 member 46)
- SLC35C1 (solute carrier family 35 member C1)
- SMARCAL1 (SNF2 related chromatin remodeling annealing helicase 1)
- SMC3 (structural maintenance of chromosomes 3)
- SMS (spermine synthase)
- SNIP1 (Smad nuclear interacting protein 1)
- SOX5 (SRY-box transcription factor 5)
- SPRTN (SprT-like N-terminal domain)
- SRCAP (Snf2 related CREBBP activator protein)
- SRD5A3 (steroid 5 alpha-reductase 3)
- STAG2 (STAG2 cohesin complex component)
- TAF1 (TATA-box binding protein associated factor 1)
- TBC1D23 (TBC1 domain family member 23)
- TBC1D24 (TBC1 domain family member 24)
- TBCK (TBC1 domain containing kinase)
- TBX1 (T-box transcription factor 1)
- TBX4 (T-box transcription factor 4)
- TCF20 (transcription factor 20)
- TMEM231 (transmembrane protein 231)
- TONSL (tonsoku like, DNA repair protein)
- TRPS1 (transcriptional repressor GATA binding 1)
- TRRAP (transformation/transcription domain associated protein)
- TWIST2 (twist family bHLH transcription factor 2)
- UFD1 (ubiquitin recognition factor in ER associated degradation 1)
- UNC80 (unc-80 subunit of NALCN channel complex)
- USP9X (ubiquitin specific peptidase 9 X-linked)
- WAC (WW domain containing adaptor with coiled-coil)
- ZEB2 (zinc finger E-box binding homeobox 2)

Set: Bulbous Nose
Increased volume and globular shape of the anteroinferior aspect of the nose. (Human Phenotype Ontology, HP_0000414)
Link: https://www.disgenet.org/browser/0/1/0/C0240543
